Organism: Caenorhabditis elegans
Source: Gene Ontology annotations
Aspect: biological process
Evidence codes: IBA biological aspect of ancestor; IEA electronic annotation; IMP mutant phenotype

Genes annotated directly (9):
- mlh-1: involved in, IEA; IBA
- exo-1 (Exonuclease 1): involved in, IBA
- pcn-1 (Proliferating cell nuclear antigen): involved in, IBA
- msh-5 (MutS protein homolog 5): involved in, IEA
- xpc-1: involved in, IBA
- pms-2: involved in, IEA; IBA
- msh-6: involved in, IMP PMID:12072462; IMP PMID:15716493; IEA; IBA
- him-14 (MutS protein homolog him-14): involved in, IEA
- msh-2: involved in, IMP PMID:12072462; IMP PMID:15082546; IMP PMID:15716493; IEA; 1 more

Further genes annotated to more specific terms (1):
- rnh-2 (Ribonuclease H2 subunit A)

GO term: mismatch repair
A system for the correction of errors in which an incorrect base, which cannot form hydrogen bonds with the corresponding base in the parent strand, is incorporated into the daughter strand. The mismatch repair system promotes genomic fidelity by repairing base-base mismatches, insertion-deletion loops and heterologies generated during DNA replication and recombination.
Identifier: GO:0006298
Synonyms: MMR
Parent terms: is a DNA repair
Child terms with annotated genes: mismatch repair involved in maintenance of fidelity involved in DNA-dependent DNA replication (1)
